# mast cell degranulation

Organism: Mus musculus
Source: Gene Ontology annotations
Aspect: biological process
Evidence codes: IBA biological aspect of ancestor; IDA direct assay; IEA electronic annotation; IMP mutant phenotype; ISO sequence orthology; ISS sequence or structural similarity

The regulated exocytosis of secretory granules containing preformed mediators such as histamine, serotonin, and neutral proteases by a mast cell.

Genes annotated directly (14):
- Gpr15lg (G protein coupled receptor 15 ligand): involved in, ISS; IEA; ISO
- Kit (Kit proto-oncogene receptor tyrosine kinase): involved in, ISS; IEA; ISO
- Scn11a (sodium channel, voltage-gated, type XI, alpha): involved in, IMP PMID:31534133
- Gnai1 (G protein subunit alpha i1): involved in, IEA; ISO
- Cbl (Cbl proto-oncogene): involved in, IEA
- Milr1 (mast cell immunoglobulin like receptor 1): involved in, IMP PMID:20526344
- Grp (gastrin releasing peptide): involved in, IDA PMID:21933692
- Mrgprx2 (MAS-related GPR, member X2): involved in, ISS
- Nr4a3 (nuclear receptor subfamily 4, group A, member 3): involved in, IMP PMID:24586680
- Rab44 (RAB44, member RAS oncogene family): acts upstream of or within, IMP PMID:32238914 | involved in, IMP PMID:33641252; IEA; ISO
- Chga (chromogranin A): involved in, ISS; IEA; ISO
- Pla2g3 (phospholipase A2, group III): acts upstream of or within, IMP PMID:23624557
- Clnk (cytokine-dependent hematopoietic cell linker): involved in, IMP PMID:10744659; IBA
- Rasgrp1 (RAS guanyl releasing protein 1): acts upstream of or within, IMP (occurs in bone marrow) PMID:17190838

Genes annotated directly: involved in, ISO (5):
- Mrgprb1 (MAS-related GPR, member B1)
- Ighe (Immunoglobulin heavy constant epsilon)
- Mrgprb2 (MAS-related GPR, member B2)
- Fcer1a (Fc receptor, IgE, high affinity I, alpha polypeptide)
- Gnaq (guanine nucleotide binding protein, alpha q polypeptide)

Further genes annotated to more specific terms (7):
Slc18a2, Snap23, Cd300a, Lyn, Adora3, Btk, Ywhaz

Identifier: GO:0043303
Synonyms: mast cell granule exocytosis
Parent terms: is a lysosome localization; is a leukocyte degranulation; is a establishment of organelle localization; part of mast cell activation involved in immune response; part of mast cell mediated immunity
Child terms with annotated genes: serotonin secretion by mast cell (2); histamine secretion by mast cell (8)
